positive regulation of BMP signaling pathway
Xenopus tropicalis, Gene Ontology annotations

Any process that activates or increases the frequency, rate or extent of BMP signaling pathway activity.

Identifier: GO:0030513
Synonyms: positive regulation of BMP signalling pathway; positive regulation of bone morphogenetic protein signaling pathway; positive regulation of bone morphogenetic protein signalling pathway; up regulation of BMP signaling pathway; up-regulation of BMP signaling pathway; upregulation of BMP signaling pathway
Parent terms: is a regulation of BMP signaling pathway; is a positive regulation of transmembrane receptor protein serine/threonine kinase signaling pathway
Regulates: positively regulates BMP signaling pathway
Aspect: biological process
Evidence codes: IBA biological aspect of ancestor; ISS sequence or structural similarity

Genes annotated directly (1):
- fbxl15 (F-box and leucine-rich repeat protein 15): acts upstream of or within, ISS

Genes annotated directly: involved in, IBA (6):
- ark2c (arkadia (RNF111) C-terminal like ring finger ubiquitin ligase 2C)
- elapor2 (endosome-lysosome associated apoptosis and autophagy regulator family member 2)
- fcgbp (Fc gamma binding protein)
- kcp (kielin/chordin-like protein)
- LOC100493184 (IgGFc-binding protein)
- ngly1 (N-glycanase 1)
